# Blepharitis

Organism: Homo sapiens
Source: DisGeNET, all sources
Class: Disease or Syndrome

Score 0.1 to 0.3 (49):
APOE COL7A1 CST6 DDB2 DKC1 ERCC2 ERCC3 ERCC4 ERCC5 GATA1 GNAQ KMT2A MMP1 PARN PKP1 PLCD1 RAD21 REV3L MSMO1 ST14 STAT1 ADAM17 TERC TERT UROS
WAS WIPF1 XPA XPC SMC1A TP63 SMC3 TBX4 TRAF3IP2 GJB6 PLXND1 PIGN NIPBL TINF2 MBTPS2 RTEL1 WRAP53 SETD5 NOP10 SLC39A4 NHP2 HDAC8 USB1 CTC1

Score below 0.1, mostly text-mined (6):
- LTB4R (leukotriene B4 receptor)
- IL4 (interleukin 4)
- MMP9 (matrix metallopeptidase 9)
- CX3CL1 (C-X3-C motif chemokine ligand 1)
- PSIP1 (PC4 and SRSF1 interacting protein 1)
- LACRT (lacritin)

UMLS: C0005741
